Organism: Bos taurus
Source: Gene Ontology annotations
Aspect: biological process
Evidence codes: IBA biological aspect of ancestor; IEA electronic annotation; ISS sequence or structural similarity

Genes annotated directly (5):
- BMP4 (bone morphogenetic protein 4): involved in, IEA; ISS
- CRB2 (crumbs cell polarity complex component 2): involved in, ISS (has input UniProtKB:P21275); IEA
- ELAPOR2 (endosome-lysosome associated apoptosis and autophagy regulator family member 2): involved in, ISS; IBA
- SULF1 (sulfatase 1): involved in, ISS
- FBXL15 (F-box and leucine rich repeat protein 15): involved in, ISS

Genes annotated directly: involved in, IBA (5):
- PPP1R8 (protein phosphatase 1 regulatory subunit 8)
- NGLY1 (N-glycanase 1)
- ARK2C (arkadia (RNF111) C-terminal like ring finger ubiquitin ligase 2C)
- KCP (kielin cysteine rich BMP regulator)
- FKBP8 (FKBP prolyl isomerase 8)

Genes annotated directly: involved in, IEA (11):
- ACVRL1 (activin A receptor like type 1)
- CDH5 (cadherin 5)
- ENG (endoglin)
- GDF2 (growth differentiation factor 2)
- GDF5 (growth differentiation factor 5)
- ILK (integrin linked kinase)
- KDR (kinase insert domain receptor)
- NOTCH1 (notch receptor 1)
- SMAD2 (SMAD family member 2)
- UBE2O (ubiquitin conjugating enzyme E2 O)
- ZNF423 (zinc finger protein 423)

GO term: positive regulation of BMP signaling pathway
Any process that activates or increases the frequency, rate or extent of BMP signaling pathway activity.
Identifier: GO:0030513
Synonyms: positive regulation of BMP signalling pathway; positive regulation of bone morphogenetic protein signaling pathway; positive regulation of bone morphogenetic protein signalling pathway; up regulation of BMP signaling pathway; up-regulation of BMP signaling pathway; upregulation of BMP signaling pathway
Parent terms: is a regulation of BMP signaling pathway; is a positive regulation of transmembrane receptor protein serine/threonine kinase signaling pathway
Regulates: positively regulates BMP signaling pathway
